Organism: Homo sapiens
Source: miEAA, GO Annotations indirect mature

microRNAs (152):
hsa-let-7a-5p hsa-let-7b-5p hsa-let-7c-5p hsa-let-7d-5p hsa-let-7e-5p hsa-let-7f-5p hsa-let-7g-5p hsa-let-7i-5p hsa-miR-101-3p hsa-miR-10a-5p hsa-miR-10b-5p hsa-miR-1199-3p hsa-miR-122-5p hsa-miR-1233-5p hsa-miR-1273h-5p hsa-miR-1285-3p hsa-miR-129-5p hsa-miR-1303 hsa-miR-149-3p hsa-miR-1537-3p hsa-miR-155-5p hsa-miR-16-5p hsa-miR-182-5p hsa-miR-1827 hsa-miR-18a-3p
hsa-miR-1908-3p hsa-miR-1910-3p hsa-miR-196a-3p hsa-miR-200c-5p hsa-miR-203b-3p hsa-miR-218-5p hsa-miR-24-3p hsa-miR-26b-5p hsa-miR-29a-3p hsa-miR-29b-3p hsa-miR-29c-3p hsa-miR-30b-3p hsa-miR-30c-1-3p hsa-miR-30c-2-3p hsa-miR-3122 hsa-miR-3187-5p hsa-miR-3189-3p hsa-miR-3190-5p hsa-miR-335-3p hsa-miR-339-5p hsa-miR-3612 hsa-miR-3614-5p hsa-miR-3667-5p hsa-miR-3680-3p hsa-miR-3689a-3p
hsa-miR-3689b-3p hsa-miR-3689c hsa-miR-374b-5p hsa-miR-383-5p hsa-miR-3913-5p hsa-miR-3926 hsa-miR-3927-3p hsa-miR-3929 hsa-miR-3945 hsa-miR-423-3p hsa-miR-4253 hsa-miR-4327 hsa-miR-4421 hsa-miR-4424 hsa-miR-4446-5p hsa-miR-4451 hsa-miR-4458 hsa-miR-4478 hsa-miR-4500 hsa-miR-450a-1-3p hsa-miR-450b-5p hsa-miR-4510 hsa-miR-451b hsa-miR-4537 hsa-miR-4539
hsa-miR-455-3p hsa-miR-4649-3p hsa-miR-4655-5p hsa-miR-4695-5p hsa-miR-4696 hsa-miR-4724-5p hsa-miR-4725-5p hsa-miR-4728-5p hsa-miR-4736 hsa-miR-4755-5p hsa-miR-4793-3p hsa-miR-484 hsa-miR-485-5p hsa-miR-5006-3p hsa-miR-507 hsa-miR-508-5p hsa-miR-5189-5p hsa-miR-526b-5p hsa-miR-548c-3p hsa-miR-548s hsa-miR-550a-3p hsa-miR-557 hsa-miR-5584-3p hsa-miR-5682 hsa-miR-5694
hsa-miR-5699-3p hsa-miR-582-5p hsa-miR-612 hsa-miR-6127 hsa-miR-6129 hsa-miR-6130 hsa-miR-6133 hsa-miR-635 hsa-miR-6499-3p hsa-miR-650 hsa-miR-6500-3p hsa-miR-6501-3p hsa-miR-6511a-5p hsa-miR-6512-3p hsa-miR-6513-5p hsa-miR-6516-5p hsa-miR-655-5p hsa-miR-661 hsa-miR-665 hsa-miR-6720-5p hsa-miR-6760-5p hsa-miR-6771-3p hsa-miR-6774-5p hsa-miR-6777-5p hsa-miR-6778-5p
hsa-miR-6779-5p hsa-miR-6780a-5p hsa-miR-6785-5p hsa-miR-6788-5p hsa-miR-6799-5p hsa-miR-6808-5p hsa-miR-6825-5p hsa-miR-6831-5p hsa-miR-6840-3p hsa-miR-6849-3p hsa-miR-6853-5p hsa-miR-6860 hsa-miR-6862-5p hsa-miR-6871-3p hsa-miR-6873-5p hsa-miR-6883-5p hsa-miR-6884-5p hsa-miR-6889-5p hsa-miR-6893-5p hsa-miR-7106-5p hsa-miR-7160-5p hsa-miR-766-3p hsa-miR-7703 hsa-miR-887-5p hsa-miR-939-3p
hsa-miR-940 hsa-miR-98-5p

microRNA set: manganese ion transport (GO:0006828)
